ACTN2
Homo sapiens, miEAA, miRTarBase mature

microRNAs (14):
hsa-miR-6795-3p, hsa-miR-6892-3p, hsa-miR-4723-3p, hsa-miR-4446-5p, hsa-miR-3183, hsa-miR-6769b-3p, hsa-miR-6826-3p, hsa-miR-6817-3p, hsa-miR-7110-3p, hsa-miR-3679-3p, hsa-miR-6887-3p, hsa-miR-7-5p, hsa-miR-6873-3p, hsa-miR-3119
